GO term: positive regulation of hydrogen peroxide catabolic process
Species: Bos taurus
Database: Gene Ontology annotations
Description: Any process that activates or increases the frequency, rate or extent of hydrogen peroxide catabolic process.
Identifier: GO:1903285
Synonyms: positive regulation of H2O2 catabolic process; positive regulation of hydrogen peroxide breakdown; positive regulation of hydrogen peroxide catabolism; positive regulation of hydrogen peroxide degradation; up regulation of H2O2 catabolic process; up regulation of hydrogen peroxide breakdown
Parent terms: is a positive regulation of catabolic process; is a regulation of hydrogen peroxide catabolic process; is a positive regulation of reactive oxygen species metabolic process
Regulates: positively regulates hydrogen peroxide catabolic process
Aspect: biological process
Evidence codes: IEA electronic annotation

Genes annotated directly (1):
- SNCA (synuclein alpha): involved in, IEA
